# Glycoprotein network

Organism: Homo sapiens
Source: Enrichr library Jensen COMPARTMENTS
Set type: proteins located in a subcellular compartment
Resource: http://compartments.jensenlab.org/

Genes (48):
- AGPS (alkylglycerone phosphate synthase)
- AHCY (adenosylhomocysteinase)
- ARAF (A-Raf proto-oncogene, serine/threonine kinase)
- ATN1 (atrophin 1)
- ATXN2 (ataxin 2)
- C4BPA (complement component 4 binding protein alpha)
- CABYR (calcium binding tyrosine phosphorylation regulated)
- CCAR1 (cell division cycle and apoptosis regulator 1)
- CSN2 (casein beta)
- CYP51A1 (cytochrome P450 family 51 subfamily A member 1)
- CYTH3 (cytohesin 3)
- EBF1 (EBF transcription factor 1)
- EDC4 (enhancer of mRNA decapping 4)
- EIF3B (eukaryotic translation initiation factor 3 subunit B)
- ENPEP (glutamyl aminopeptidase)
- EXT1 (exostosin glycosyltransferase 1)
- FLG (filaggrin)
- FOLH1 (folate hydrolase 1)
- FSCB (fibrous sheath CABYR binding protein)
- GALP (galanin like peptide)
- GNB1L (G protein subunit beta 1 like)
- GTPBP1 (GTP binding protein 1)
- HGS (hepatocyte growth factor-regulated tyrosine kinase substrate)
- HRG (histidine rich glycoprotein)
- KRT10 (keratin 10)
- LCE1A (late cornified envelope 1A)
- LSG1 (large 60S subunit nuclear export GTPase 1)
- LSM4 (LSM4 homolog, U6 small nuclear RNA and mRNA degradation associated)
- MLLT1 (MLLT1 super elongation complex subunit)
- MPG (N-methylpurine DNA glycosylase)
- NBEAL2 (neurobeachin like 2)
- NUP85 (nucleoporin 85)
- ODC1 (ornithine decarboxylase 1)
- OLR1 (oxidized low density lipoprotein receptor 1)
- PCTP (phosphatidylcholine transfer protein)
- PHEX (phosphate regulating endopeptidase X-linked)
- PPP1R15A (protein phosphatase 1 regulatory subunit 15A)
- PYCR1 (pyrroline-5-carboxylate reductase 1)
- RHEB (Ras homolog, mTORC1 binding)
- RPLP1 (ribosomal protein lateral stalk subunit P1)
- RTN4R (reticulon 4 receptor)
- SDF4 (stromal cell derived factor 4)
- SERPINA4 (serpin family A member 4)
- SFN (stratifin)
- SP2 (Sp2 transcription factor)
- SPAG9 (sperm associated antigen 9)
- TMEM37 (transmembrane protein 37)
- TP53INP1 (tumor protein p53 inducible nuclear protein 1)
